# negative regulation of osteoblast proliferation

Organism: Gallus gallus
Source: Gene Ontology annotations
Aspect: biological process
Evidence codes: IEA electronic annotation

Any process that stops, prevents or reduces the rate or extent of osteoblast proliferation.

Genes annotated directly: involved in, IEA (6):
- EIF2AK2 (eukaryotic translation initiation factor 2 alpha kinase 2)
- GDPD2 (glycerophosphodiester phosphodiesterase domain containing 2)
- GREM1 (gremlin 1, DAN family BMP antagonist)
- MN1 (MN1 proto-oncogene, transcriptional regulator)
- NELL1 (neural EGFL like 1)
- SFRP1 (secreted frizzled related protein 1)

Identifier: GO:0033689
Synonyms: down regulation of osteoblast proliferation; down-regulation of osteoblast proliferation; downregulation of osteoblast proliferation
Parent terms: is a negative regulation of cell population proliferation; is a regulation of osteoblast proliferation
Regulates: negatively regulates osteoblast proliferation
